Organism: Homo sapiens
Source: ChEA3, ARCHS4 co-expression library
Content: the 300 genes whose expression follows the factor's most closely across public RNA-seq samples

Co-expressed genes (300):
SHOX, SPATA4, BTBD7P1, ZNF688, PCDHB1, GJD2, PPARA, EYA1, SLC60A2P1, HMGN1P14, KLLN, FADS3, ZNF414, GDPGP1, RPSAP48, PDGFA, BCDIN3D, PLD5, ZNF26, HEPACAM, NEUROD2, RAB12, NABP1, BAP1, TRIM41,
GPR85, NTNG1, CNNM2, RBM22P2, HTATSF1P1, NOG, RPS6KA6, AFMID, MTHFD2P1, LYPD4, PCNX2, GPR35, SULT1A1, KCNJ2, EMX2, DCUN1D3, SLC2A4, HNRNPA1P54, RNF122, RPS3AP46, SPATA17, LRRC37A, SLC25A48, CACNA1A, IRF2BPL,
DNMT3A, TIMM50, LCMT2, SCYL3, FAM124A, MARVELD2, CEP43, HS3ST1, IGDCC3, MIX23, MIXL1, PITX1, PLEKHA3, NEK8, ZSWIM1, PPM1K, PGBD4, TNFSF13B, APOOL, CNR2, ALG14, PAQR7, SCUBE1, DUSP9, LPIN3,
HIC2, SLITRK4, RNASEH2B, PDZD7, PTGIR, LIPH, RPGRIP1, ZNF333, LRTM1, TRIM72, LRRC69, DNASE1, MARVELD3, SUZ12P1, CD47, NDUFV3, QPRT, IGF2BP1, PLCXD1, PPM1N, KCNJ15, BPNT1, SENP7, PDE11A, KCNJ3,
ST3GAL2, MYO3B, UBTFL9, MYO15A, RHD, GMFB, ZNG1C, SLC25A45, ZC3H8, HNRNPA1P40, VRK3, RPLP0P2, RHOXF2B, CCNI2, LIN52, ZNF320, OXA1L, TTC28, SENP2, ZNF70, USP27X, SCLY, USP8, NIFKP4, FGF18,
TFAP4, RIC8B, ARID3B, APOBEC3D, CDKL1, DPPA4, SEZ6, ZNHIT1, MOGAT3, MACC1, TTC39C, SFI1, MAFF, PABPN1, FAM184B, LMOD3, IGF2, MARCKSL1P2, GNG12, SYT14, CACNA1D, YIPF4, CPEB1, GPLD1, MTCO2P22,
SINHCAFP3, PRRG3, SCIN, ZBTB8A, SP5, ME2, MMAB, ERCC4, ZNF302, TNRC6B, SLITRK5, AHDC1, MTCYBP18, GBP1P1, EEF1A1P31, RAD9A, CA5A, WIPF2, MAVS, MTND1P23, OSBPL6, COMMD4, PCDHGA10, RAD54L2, PPIL6,
SCAND2P, TWF1, MORC2, MIDN, METTL2A, AP1M1, ZBTB8B, BTN3A2, STAG2, ARHGEF26, METTL16, WNT3, MED19, RSRC1, WIPF3, ZNF66, NPM1P40, SETD7, DPP6, IGF2BP2, USF1, BTBD9, SLC13A5, S1PR2, MYADML,
ZNF90, FGF8, GFOD1, SDC3, CSRP1, KXD1, RAD52, IGHD1-1, IGHD1-14, IGHD1-20, IGHD1-26, IGHD1-7, IGHD1OR15-1A, IGHD1OR15-1B, IGHD2-21, IGHD4-11, IGHD4-17, IGHD4-23, IGHD4-4, IGHD4OR15-4A, IGHD4OR15-4B, IGHD5-12, IGHD5-18, IGHD5-24, IGHD5-5,
IGHD5OR15-5A, IGHD5OR15-5B, IGHD6-13, IGHD6-19, IGHD6-25, IGHD6-6, IGHD7-27, IGHVIII-22-2, TRBD1, TRDD1, TRDD2, TRDD3, NMTRS-TGA3-1, ELOCP4, TRIM60P10Y, IGHD3OR15-3A, IGHD3OR15-3B, ELOCP13, GPM6A, TSPY21P, KRTAP5-14P, ELOCP9, MAST4, TSLIG1, ZNF268,
MIA2, YWHAEP2, TRIML2, TSPY16P, MTND3P3, DAW1, IGHD2OR15-2A, IGHD2OR15-2B, AICDA, AHSG, CICP27, NOTUM, CNTLN, CDY8P, NACA4P, CSF2RA, CAPN2, SSH1, NFIX, NEDD4L, ANKRD13D, MRPS23, DNAJB5P1, ZNF557, RNF24,
FGF23, ASGR1, MTND3P20, U2AF1L4, TMBIM6, MYOF, SALL4, ZNF578, KAT7, NMD3, OR9Q1, METTL21A, CECR2, MTND6P4, ZNF397, CD59, FBXL17, TRAPPC5, TIPE1, SNX22, PI4KAP2, PRCP, AP2M1, FOXP1, RREB1

Transcription factor: ARID3A (AT-rich interaction domain 3A)
